# DITIOCARB

Organism: Homo sapiens
Source: Probes & Drugs

Targets (17):
- ABCB11 (ATP binding cassette subfamily B member 11): biochemical pActivity 4.16
- CA1 (carbonic anhydrase 1): biochemical pActivity 6.1
- CA12 (carbonic anhydrase 12): biochemical pActivity 5.96
- CA13 (carbonic anhydrase 13): biochemical pActivity 4.25
- CA2 (carbonic anhydrase 2): biochemical pActivity 5.51
- CA4 (carbonic anhydrase 4): biochemical pActivity 5.19
- CA9 (carbonic anhydrase 9): biochemical pActivity 5.85
- CAH2: biochemical pActivity 6.18
- CYP21A2 (cytochrome P450 family 21 subfamily A member 2): biochemical pActivity 5.63
- CYP2E1 (cytochrome P450 family 2 subfamily E member 1): biochemical pActivity 6.07
- EHMT1 (euchromatic histone lysine methyltransferase 1): biochemical pActivity 4.09
- EHMT2 (euchromatic histone lysine methyltransferase 2): biochemical pActivity 5.04
- FFP: biochemical pActivity 4.35
- GSDMD (gasdermin D): biochemical pActivity 6.4
- HTT (huntingtin): biochemical pActivity 4.95
- PTGS1 (prostaglandin-endoperoxide synthase 1): biochemical pActivity 4.99
- RORC (RAR related orphan receptor C): biochemical pActivity 5.35
